photoreceptor cell
Danio rerio, ZFIN single-gene phenotypes, by affected structure or process

A cell specialized to detect and transduce light.

Identifier: ZFA:0009127
Synonyms: photoreceptor cells
Parent terms: is a receptor cell (sensu Animalia)
Child terms with annotated genes: eye photoreceptor cell (171); visible light photoreceptor cell (17); UV sensitive photoreceptor cell (7)
Aspect: zebrafish anatomy

Genes whose perturbation gives this phenotype (59):
- dync2i2 (dynein 2 intermediate chain 2): (photoreceptor connecting cilium swollen) WT + MO1-dync2i2 ZDB-PUB-090601-13; (intraciliary transport particle mislocalised) WT + MO1-dync2i2 ZDB-PUB-090601-13; (photoreceptor outer segment decreased length) WT + MO1-dync2i2 ZDB-PUB-090601-13
- ift70 (intraflagellar transport 70): (ciliary basal body mislocalised) ift70<m477/m477> ZDB-PUB-160519-37; (absent) ift70<m477/m477> ZDB-PUB-160519-37; (degenerate) ift70<m477> (AB) ZDB-PUB-990105-3; 1 more
- dync2h1 (dynein cytoplasmic 2 heavy chain 1): (photoreceptor outer segment decreased length) WT + MO1-dync2h1 ZDB-PUB-090601-13; (photoreceptor connecting cilium swollen) WT + MO1-dync2h1 ZDB-PUB-090601-13; (intraciliary transport particle spatial pattern) WT + MO1-dync2h1 ZDB-PUB-090601-13
- pmela (premelanosome protein a): (photoreceptor outer segment morphology) WT + MO2-pmela ZDB-PUB-150219-8; (photoreceptor outer segment structure) WT + MO2-pmela ZDB-PUB-150219-8
- prpf4 (pre-mRNA splicing tri-snRNP complex factor PRPF4): (photoreceptor outer segment decreased amount) WT + MO1-prpf4 ZDB-PUB-101108-35
- nsfa (N-ethylmaleimide-sensitive factor a): (apoptotic) nsfa<st53/st53> ZDB-PUB-130708-49
- unm_au6: (abnormal) unm_au6<au6/au6> ZDB-PUB-121130-16
- pomgnt1 (protein O-linked mannose N-acetylglucosaminyltransferase 1 (beta 1,2-)): (axoneme decreased amount) pomgnt1<zf3359/zf3359> ZDB-PUB-200510-13
- pca: (decreased amount) pca<a2> (AB) ZDB-PUB-970812-14
- ift80 (intraflagellar transport 80 homolog (Chlamydomonas)): (degeneration) AB + MO1-ift80 ZDB-PUB-100309-25
- yap1 (Yes1 associated transcriptional regulator): (photoreceptor outer segment absent) WT + MO2-yap1 ZDB-PUB-150711-6
- cdc42 (cell division cycle 42): (photoreceptor inner segment absent) WT + MO1-cdc42 ZDB-PUB-150530-2; (photoreceptor outer segment absent) WT + MO1-cdc42 ZDB-PUB-150530-2; (photoreceptor outer segment morphology) WT + MO1-cdc42 ZDB-PUB-150530-2; 3 more
- crb2a (crumbs cell polarity complex component 2a): (decreased adhesivity) crb2a<m289/m289> ZDB-PUB-120516-1; (mislocalised) crb2a<m289/m289> (AB/TU) ZDB-PUB-210328-2
- chm (CHM Rab escort protein): (disorganized) chm<ru848/ru848> ZDB-PUB-090106-39; (morphology) chm<ru848/ru848> ZDB-PUB-090106-39
- exoc5 (exocyst complex component 5): (photoreceptor outer segment absent) WT + MO1-exoc5 ZDB-PUB-150530-2; (photoreceptor outer segment morphology) WT + MO1-exoc5 ZDB-PUB-150530-2; (photoreceptor outer segment decreased length) WT + MO1-exoc5 ZDB-PUB-150530-2; 1 more
- arl13b (ARF like GTPase 13B): (photoreceptor cell cilium decreased length) arl13b<hi459Tg/hi459Tg> ZDB-PUB-160830-4
- samd7 (sterile alpha motif domain containing 7): (eye photoreceptor cell differentiation decreased process quality) samd7<stl888/stl888>; q22Tg/q22Tg ZDB-PUB-241114-33; (eye photoreceptor cell differentiation decreased process quality) samd7<stl888/stl888>; kj9Tg/kj9Tg; q22Tg/q22Tg ZDB-PUB-241114-33
- prpf31 (PRP31 pre-mRNA processing factor 31 homolog (yeast)): (photoreceptor outer segment decreased amount) WT + MO1-prpf31 ZDB-PUB-101108-35
- lca5 (lebercilin LCA5): (cilium increased amount) lca5<zf3156/zf3156> ZDB-PUB-190729-7
- pappaa (pregnancy-associated plasma protein A, pappalysin 1a): (synaptic vesicle docking decreased occurrence) pappaa<p170/p170> (TL) ZDB-PUB-180510-2; (synaptic ribbon position) pappaa<p170/p170> (TL) ZDB-PUB-180510-2
- tmem216 (transmembrane protein 216): (filamentous actin disorganized) tmem216<zf3394/zf3394> (AB/TU) ZDB-PUB-200721-5
- aipl2: (circular) aipl2<s341/s341> ZDB-PUB-170406-7; (morphology) aipl2<s341/s341> ZDB-PUB-170406-7
- nrf1 (nuclear respiratory factor 1): (photoreceptor outer segment deformed) nrf1<hi399Tg> ZDB-PUB-990105-7; (apoptotic) nrf1<hi399Tg> ZDB-PUB-990105-7; (circular) nrf1<hi399Tg> ZDB-PUB-990105-7
- kif17 (kinesin family member 17): (photoreceptor outer segment decreased size) AB/TU + MO1-kif17 ZDB-PUB-080306-29
- vps4a (vacuolar protein sorting 4 homolog A): (increased amount) vps4a<st201/st201> ZDB-PUB-241027-6; (decreased amount) vps4a<st201/st201> ZDB-PUB-241027-6
- cerkl (CERK like autophagy regulator): (photoreceptor outer segment disorganized) cerkl<hzu3/hzu3> ZDB-PUB-170412-3; (photoreceptor outer segment degenerate) cerkl<hzu3/hzu3> ZDB-PUB-170412-3; (photoreceptor outer segment decreased length) cerkl<hzu3/hzu3> ZDB-PUB-170412-3
- poc1b (POC1 centriolar protein B): (photoreceptor outer segment aplastic/hypoplastic) WT + MO1-poc1b ZDB-PUB-140716-16
- rp1l1a (rp1 like 1a): (photoreceptor outer segment disorganized) rp1l1a<ua5017/ua5017> (AB) ZDB-PUB-201004-1
- dctn1a (dynactin subunit 1a): (circular) dctn1a<m632/m632> ZDB-PUB-010912-22; (decreased amount) dctn1a<m632/m632> ZDB-PUB-010912-22; (photoreceptor inner segment absent) dctn1a<m632/m632> ZDB-PUB-010912-22; 8 more
- armc9 (armadillo repeat containing 9): (photoreceptor outer segment decreased length) WT + CRISPR1-armc9 + CRISPR2-armc9 ZDB-PUB-170621-14; (photoreceptor outer segment decreased length) WT + CRISPR3-armc9 + CRISPR4-armc9 ZDB-PUB-170621-14
- kif3b (kinesin family member 3B): (photoreceptor connecting cilium decreased amount) kif3b<jj203/jj203> ZDB-PUB-170901-13
- kif3a (kinesin family member 3A): (ciliary basal body absent) kif3a<sa1617/sa1617> ZDB-PUB-160519-37; (cilium absent) kif3a<sa1617/sa1617> ZDB-PUB-160519-37; (photoreceptor outer segment displaced to photoreceptor cell lateral surface) kif3a<sa1617/sa1617> ZDB-PUB-160519-37; 8 more
- sec13 (SEC13 homolog, nuclear pore and COPII coat complex component): (morphology) WT + MO2-sec13 ZDB-PUB-130408-14
- atp6v0e1 (ATPase H+ transporting V0 subunit e1): (morphology) atp6v0e1<ucd6/ucd6> ZDB-PUB-171020-5; (photoreceptor outer segment decreased length) atp6v0e1<ucd6/ucd6> ZDB-PUB-201002-189
- ptch1 (patched 1): (mislocalised) ptch1<tj222/tj222> (AB) ZDB-PUB-111027-21
- psmd2 (proteasome 26S subunit ubiquitin receptor, non-ATPase 2): (cilium absent) psmd2<tju3/tju3> (TU) ZDB-PUB-190110-6
- ush2a (Usher syndrome 2A (autosomal recessive, mild)): (periciliary membrane compartment absent) ush2a<rmc1/rmc1> ZDB-PUB-180520-5; (periciliary membrane compartment decreased amount) ush2a<b1245/b1245> ZDB-PUB-180520-5; (periciliary membrane compartment decreased amount) ush2a<rmc1/rmc1> ZDB-PUB-180520-5; 3 more
- fut8a (fucosyltransferase 8a (alpha (1,6) fucosyltransferase)): (decreased amount) AB + MO1-fut8a ZDB-PUB-101115-20
- napbb (N-ethylmaleimide-sensitive factor attachment protein, beta b): (apoptotic) napbb<rw76b/rw76b> ZDB-PUB-130708-49; (Golgi cisterna hypoplastic) napbb<rw76b/rw76b> ZDB-PUB-130708-49; (photoreceptor outer segment aplastic/hypoplastic) napbb<rw76b/rw76b> ZDB-PUB-130708-49; 3 more
- cc2d2a (coiled-coil and C2 domain containing 2A): (photoreceptor outer segment morphology) cc2d2a<w38/w38> ZDB-PUB-171228-3; (photoreceptor outer segment absent) cc2d2a<w38/w38> ZDB-PUB-171228-3; (vesicle accumulation photoreceptor cell apical region) cc2d2a<w38/w38> ZDB-PUB-171228-3
- synj1 (synaptojanin 1): (ribbon synapse malformed) synj1<s564/s564> (TL) ZDB-PUB-140317-41
- plk4 (polo-like kinase 4 (Drosophila)): (cilium absent) AB/TU + MO2-plk4 + MO3-plk4 ZDB-PUB-170214-276; (ciliary basal body absent) AB/TU + MO2-plk4 + MO3-plk4 ZDB-PUB-170214-276; (cilium decreased length) AB/TU + MO2-plk4 + MO3-plk4 ZDB-PUB-170214-276
- pdx1 (pancreatic and duodenal homeobox 1): (photoreceptor outer segment truncated) pdx1<sa280/sa280> ZDB-PUB-211129-65
- nek1 (NIMA-related kinase 1): (decreased amount) cu3Tg + MO1-nek1 ZDB-PUB-170214-152
- atxn7 (ataxin 7): (decreased amount) AB + MO2-atxn7 ZDB-PUB-121220-1; (photoreceptor inner segment malformed) AB + MO1-atxn7 ZDB-PUB-181118-11; (photoreceptor outer segment absent) AB + MO1-atxn7 ZDB-PUB-181118-11; 1 more
- ift122 (intraflagellar transport 122 homolog (Chlamydomonas)): (degenerate) ift122<jj263/jj263> ZDB-PUB-160930-6; (cell body decreased size) ift122<jj263/jj263> ZDB-PUB-160930-6; (cilium decreased length) ift122<jj263/jj263> ZDB-PUB-160930-6; 4 more
- cdk1 (cyclin dependent kinase 1): (decreased amount) cdk1<tju1/tju1> (TU) ZDB-PUB-210410-2
- dctn2 (dynactin subunit 2): (morphology) dctn2<jj50/jj50> (AB) ZDB-PUB-090814-9; (morphology) dctn2<jj50/jj50>; mi2001Tg ZDB-PUB-090814-9; (morphology) s356tTg + MO1-dctn2 + MO2-dctn2 ZDB-PUB-090814-9; 2 more
- obscnb (obscurin, cytoskeletal calmodulin and titin-interacting RhoGEF b): (absent) WT + MO3-obscnb + MO4-obscnb ZDB-PUB-091204-19
- pard3ab (par-3 family cell polarity regulator alpha, b): (photoreceptor inner segment physical object quality) AB/EKW + MO1-pard3ab ZDB-PUB-140822-1; (photoreceptor outer segment decreased length) AB/EKW + MO1-pard3ab ZDB-PUB-140822-1
- irx7 (iroquois homeobox 7): (shortened) AB + MO3-irx7 ZDB-PUB-120430-19
- ift38 (intraflagellar transport 38): (lacks all parts of type photoreceptor cell cilium) cluap1<au5/au5> ZDB-PUB-140628-4; (cilium assembly disrupted) cluap1<au5/au5> ZDB-PUB-140628-4; (abnormal) cluap1<au5/au5> ZDB-PUB-121130-16; 1 more
- dync2li1 (dynein, cytoplasmic 2, light intermediate chain 1): (photoreceptor outer segment decreased length) WT + MO1-dync2li1 ZDB-PUB-090601-13; (intraciliary transport particle mislocalised) WT + MO1-dync2li1 ZDB-PUB-090601-13; (photoreceptor outer segment membrane vacuolated) WT + MO1-dync2li1 ZDB-PUB-090601-13; 2 more
- ift88 (intraflagellar transport 88 homolog): (ciliary basal body mislocalised) ift88<tz288/tz288> ZDB-PUB-160519-37
- ift54 (intraflagellar transport 54): (decreased amount) AB/TU + MO1-traf3ip1 ZDB-PUB-151022-2; (degenerate) traf3ip1<m649> (AB) ZDB-PUB-990105-3; (ciliary basal body mislocalised) traf3ip1<tp49d/tp49d> ZDB-PUB-160519-37
- b9d2 (B9 domain containing 2): (morphology) WT + MO1-b9d2 ZDB-PUB-120323-3; (morphology) WT + MO2-b9d2 ZDB-PUB-120323-3
- ran (RAN, member RAS oncogene family): (cilium absent) ran<tju4/tju4> (TU) ZDB-PUB-190110-6
- eys (EGF-like photoreceptor maintenance factor): (decreased amount) eys<hzu4/hzu4> ZDB-PUB-170406-5
- pcare1 (photoreceptor cilium actin regulator 1): (photoreceptor outer segment decreased length) WT + MO1-pcare1 ZDB-PUB-100420-42

Further genes annotated to more specific terms (137):
- chaf1b (chromatin assembly factor 1, subunit B)
- emc3 (ER membrane protein complex subunit 3)
- mti
- sacs (sacsin molecular chaperone)
- irx1a (iroquois homeobox 1a)
- dact2 (dishevelled binding antagonist of beta catenin 2)
- mak (male germ cell-associated kinase)
- gucy2f (guanylate cyclase 2F, retinal)
- znf644a (zinc finger protein 644a)
- slc45a2 (solute carrier family 45 member 2)
- panx1b (pannexin 1b)
- thrb (thyroid hormone receptor beta)
- nrl (neural retina leucine zipper)
- mcu (mitochondrial calcium uniporter)
- slbp (stem-loop histone mRNA binding protein)
- adgrv1 (adhesion G protein-coupled receptor V1)
- unc119c (unc-119 lipid binding chaperone c)
- slc7a14a (solute carrier family 7 member 14a)
- gdf6a (growth differentiation factor 6a)
- tmem67 (transmembrane protein 67)
- tli
- ninl (ninein-like)
- guca1c (guanylate cyclase activator 1C)
- fad
- mir18c (microRNA 18c)
- pomt1 (protein-O-mannosyltransferase 1)
- ift74 (intraflagellar transport 74)
- srrm3 (serine/arginine repetitive matrix 3)
- ttll11 (tubulin tyrosine ligase-like family, member 11)
- tctn1 (tectonic family member 1)
- sigmar1 (sigma receptor chaperone 1)
- nr2e3 (nuclear receptor subfamily 2, group E, member 3)
- atp6ap1b (ATPase H+ transporting accessory protein 1b)
- znf513a (zinc finger protein 513a)
- eml1 (EMAP like 1)
- grk1b (G protein-coupled receptor kinase 1 b)
- yoi
- abcc4 (ATP binding cassette subfamily C member 4 (PEL blood group))
- prom1b (prominin 1 b)
- vps16 (VPS16 core subunit of CORVET and HOPS complexes)
- id2a (inhibitor of DNA binding 2a)
- dync1h1 (dynein, cytoplasmic 1, heavy chain 1)
- rpgrip1l (RPGRIP1 like)
- pdzd7a (PDZ domain containing 7a)
- cdipt (CDP-diacylglycerol--inositol 3-phosphatidyltransferase (phosphatidylinositol synthase))
- insm1a (INSM transcriptional repressor 1a)
- prim1 (DNA primase subunit 1)
- prkci (protein kinase C, iota)
- cdh6 (cadherin 6)
- mpv17 (mitochondrial inner membrane protein MPV17)
- neurod1 (neuronal differentiation 1)
- epb41l5 (erythrocyte membrane protein band 4.1 like 5)
- atp6v0d1 (ATPase H+ transporting V0 subunit d1)
- ctbp2a (C-terminal binding protein 2a)
- panx1a (pannexin 1a)
- dhdds (dehydrodolichyl diphosphate synthase)
- ssd
- adipor1b (adiponectin receptor 1b)
- dync1li1 (dynein, cytoplasmic 1, light intermediate chain 1)
- popdc1 (popeye domain cAMP effector 1)
- bru
- stra6l (STRA6-like)
- uba2 (ubiquitin-like modifier activating enzyme 2)
- pcdh15b (protocadherin-related 15b)
- gja9a (gap junction protein alpha 9a)
- mks1 (MKS transition zone complex subunit 1)
- atg7 (ATG7 autophagy related 7 homolog (S. cerevisiae))
- six7 (SIX homeobox 7)
- mir18a (microRNA 18a)
- clcc1 (chloride channel CLIC like 1)
- cep290 (centrosomal protein 290)
- uhrf1 (ubiquitin-like with PHD and ring finger domains 1)
- hes4 (hes family bHLH transcription factor 4)
- atoh7 (atonal bHLH transcription factor 7)
- ift172 (intraflagellar transport 172)
- lim
- cplx4a (complexin 4a)
- grna (granulin a)
- mir18b (microRNA 18b)
- sf3b4 (splicing factor 3b, subunit 4)
- kcnj13 (potassium inwardly rectifying channel subfamily J member 13)
- cpt1aa (carnitine palmitoyltransferase 1Aa (liver))
- foxd1 (forkhead box D1)
- mmp14a (matrix metallopeptidase 14a (membrane-inserted))
- abhd12 (abhydrolase domain containing 12, lysophospholipase)
- shha (sonic hedgehog signaling molecule a)
- get1 (guided entry of tail-anchored proteins factor 1)
- pomt2 (protein-O-mannosyltransferase 2)
- egr1 (early growth response 1)
- ndrg1a (N-myc downstream regulated 1a)
- pitpnb (phosphatidylinositol transfer protein, beta)
- mmachc (metabolism of cobalamin associated C)
- rp2 (RP2 activator of ARL3 GTPase)
- snrnp200 (small nuclear ribonucleoprotein 200 (U5))
- crb2b (crumbs cell polarity complex component 2b)
- pde6c (phosphodiesterase 6C, cGMP-specific, cone, alpha prime)
- si:ch211-185a18.2 (si:ch211-185a18.2)
- cacna1fa (calcium voltage-gated channel subunit alpha1 Fa)
- usp45 (ubiquitin specific peptidase 45)
- cfap20 (cilia and flagella associated protein 20)
- ift57 (intraflagellar transport 57 homolog (Chlamydomonas))
- gatd3l (glutamine amidotransferase class 1 domain containing 3, like)
- tgif1 (TGFB-induced factor homeobox 1)
- atp6v1e1b (ATPase H+ transporting V1 subunit E1b)
- vps11 (VPS11 core subunit of CORVET and HOPS complexes)
- nek2 (NIMA-related kinase 2)
- ahctf1 (AT-hook containing transcription factor 1)
- rab11fip4a (RAB11 family interacting protein 4 (class II) a)
- tubgcp4 (tubulin gamma complex component 4)
- cdhr1a (cadherin related family member 1a)
- rpgrb (retinitis pigmentosa GTPase regulator b)
- tyr (tyrosinase)
- snx5 (sorting nexin 5)
- pde6a (phosphodiesterase 6A, cGMP-specific, rod, alpha)
- gnl2 (G protein nucleolar 2)
- atp6v0ca (ATPase H+ transporting V0 subunit ca)
- tbx2b (T-box transcription factor 2b)
- dre-mir-216a (microRNA 216a-1)
- rab8a (RAB8A, member RAS oncogene family)
- ahi1 (Abelson helper integration site 1)
- ehmt2 (euchromatic histone lysine methyltransferase 2)
- foxq2 (forkhead box Q2)
- tulp1a (TUB like protein 1a)
- banp (BTG3 associated nuclear protein)
- dnmt1 (DNA methyltransferase 1)
- rdh12 (retinol dehydrogenase 12)
- chd7 (chromodomain helicase DNA binding protein 7)
- llgl2 (LLGL scribble cell polarity complex component 2)
- sgo1 (shugoshin 1)
- grk7a (G protein-coupled receptor kinase 7a)
- ush1c (Usher syndrome 1C)
- wfs1a (Wolfram syndrome 1a (wolframin))
- dzank1 (double zinc ribbon and ankyrin repeat domains 1)
- rer1 (retention in endoplasmic reticulum sorting receptor 1)
- rho (rhodopsin)
- poc5 (POC5 centriolar protein homolog (Chlamydomonas))
- rpgrip1 (RPGR interacting protein 1)
